Organism: Homo sapiens
Source: Harmonizome dataset DisGeNET Gene-Disease Associations
Set type: disease
Association: gene-disease associations curated from genetic association studies
Measurement: genetic association by data aggregation from genome-wide association and other genetic association studies

Genes (13):
- PIP (prolactin induced protein)
- ESR1 (estrogen receptor 1)
- CDH1 (cadherin 1)
- LMNA (lamin A/C)
- PGR (progesterone receptor)
- UPK2 (uroplakin 2)
- BCL2 (BCL2 apoptosis regulator)
- CGA (glycoprotein hormones, alpha polypeptide)
- ERBB2 (erb-b2 receptor tyrosine kinase 2)
- GGT1 (gamma-glutamyltransferase 1)
- EGFR (epidermal growth factor receptor)
- PLIN2 (perilipin 2)
- AR (androgen receptor)

Gene list: Apocrine Carcinoma
Link: https://www.disgenet.org/browser/0/1/0/C1332316
